Set: collagen trimer
Species: Homo sapiens
Database: Harmonizome dataset GO Cellular Component Annotations 2015
Description: A protein complex consisting of three collagen chains assembled into a left-handed triple helix. These trimers typically assemble into higher order structures. (Gene Ontology, GO_0005581)
Link: http://amigo.geneontology.org/amigo/term/GO:0005581
Set type: cellular component

Genes (88):
COL6A5, C1QL3, COL17A1, COL6A2, COL24A1, SFTPD, SCARA3, COL1A2, C1QA, COL5A1, DCN, MSR1, COL4A5, C1QTNF1, C1QTNF3, COL23A1, C1QTNF7, CTHRC1, COL19A1, COL4A4, COL5A3, COL11A2, COL26A1, COLEC10, C1QTNF6,
C1QTNF9, COL7A1, COLEC11, COL13A1, COL18A1, COL4A3, COL9A2, COL12A1, COL4A1, COL9A1, CCBE1, COL20A1, COL14A1, C1QC, C1QL2, COL11A1, WDR33, COLQ, MARCO, COLEC12, COL6A3, C1QL1, COL27A1, COL6A6, ADIPOQ,
COL6A1, EMILIN1, LUM, EMILIN2, C1QB, COL8A1, COL22A1, GLDN, COL2A1, COL4A2, C1QTNF9B, COL9A3, C1QTNF8, COL10A1, EMID1, SFTPA1, FCN3, FCN1, COL16A1, C1QTNF2, COL25A1, COL15A1, COL1A1, COL8A2, COL4A6,
COL5A2, MBL2, FCN2, TNXB, COL3A1, LOX, C1QTNF5, COL21A1, OTOL1, EDA, SFTPA2, C1QL4, COL28A1
